Nuclear Receptor-Mediated Steroid Hormone Signaling Pathway (GO:0030518)
Homo sapiens, Enrichr library GO Biological Process 2026

Set type: genes annotated to a Gene Ontology biological process
Resource: http://www.geneontology.org/

Genes (50):
- UBR5 (ubiquitin protein ligase E3 component n-recognin 5)
- EFCAB6 (EF-hand calcium binding domain 6)
- DEFA1 (defensin alpha 1)
- MED1 (mediator complex subunit 1)
- RBFOX2 (RNA binding fox-1 homolog 2)
- UBE3A (ubiquitin protein ligase E3A)
- PGR (progesterone receptor)
- ESR2 (estrogen receptor 2)
- PADI2 (peptidyl arginine deiminase 2)
- NCOA4 (nuclear receptor coactivator 4)
- NEDD4 (NEDD4 E3 ubiquitin protein ligase)
- WBP2 (WW domain binding protein 2)
- DAXX (death domain associated protein)
- HDAC2 (histone deacetylase 2)
- NR3C1 (nuclear receptor subfamily 3 group C member 1)
- NKX3-1 (NK3 homeobox 1)
- SCGB2A1 (secretoglobin family 2A member 1)
- RWDD1 (RWD domain containing 1)
- PMEPA1 (prostate transmembrane protein, androgen induced 1)
- PLPP1 (phospholipid phosphatase 1)
- RHOXF1 (Rhox homeobox family member 1)
- PARK7 (Parkinsonism associated deglycase)
- DDX54 (DEAD-box helicase 54)
- CST11 (cystatin 11)
- AR (androgen receptor)
- SAFB (scaffold attachment factor B)
- DDX17 (DEAD-box helicase 17)
- KDM4C (lysine demethylase 4C)
- DEFA3 (defensin alpha 3)
- TMF1 (TATA element modulatory factor 1)
- DDX5 (DEAD-box helicase 5)
- ZDHHC7 (zDHHC palmitoyltransferase 7)
- SCGB2A2 (secretoglobin family 2A member 2)
- PPARGC1B (PPARG coactivator 1 beta)
- TRIP4 (thyroid hormone receptor interactor 4)
- NCOA1 (nuclear receptor coactivator 1)
- KDM3A (lysine demethylase 3A)
- ZMIZ1 (zinc finger MIZ-type containing 1)
- GPER1 (G protein-coupled estrogen receptor 1)
- RNF14 (ring finger protein 14)
- NR3C2 (nuclear receptor subfamily 3 group C member 2)
- CALCOCO1 (calcium binding and coiled-coil domain 1)
- SRC (SRC proto-oncogene, non-receptor tyrosine kinase)
- TADA3 (transcriptional adaptor 3)
- EGLN2 (egl-9 family hypoxia inducible factor 2)
- TRERF1 (transcriptional regulating factor 1)
- CCDC62 (coiled-coil domain containing 62)
- PHB1 (prohibitin 1)
- ESR1 (estrogen receptor 1)
- POU4F2 (POU class 4 homeobox 2)
